Set: TRMT61B
Species: Homo sapiens
Database: Enrichr library BioPlex 2017
Set type: proteins that physically interact with the named protein or belong to its complex
Resource: http://bioplex.hms.harvard.edu/

Genes (21):
- ACAD9 (acyl-CoA dehydrogenase family member 9)
- ACSF3 (acyl-CoA synthetase family member 3)
- ALAS1 (5'-aminolevulinate synthase 1)
- ATPAF2 (ATP synthase mitochondrial F1 complex assembly factor 2)
- CARS2 (cysteinyl-tRNA synthetase 2, mitochondrial)
- DBT (dihydrolipoamide branched chain transacylase E2)
- GLS (glutaminase)
- HIKESHI (heat shock protein nuclear import factor hikeshi)
- HNRNPK (heterogeneous nuclear ribonucleoprotein K)
- LYRM7 (LYR motif containing 7)
- MMAB (metabolism of cobalamin associated B)
- MTIF2 (mitochondrial translational initiation factor 2)
- NDUFAF5 (NADH:ubiquinone oxidoreductase complex assembly factor 5)
- OXLD1 (oxidoreductase like domain containing 1)
- PDK1 (pyruvate dehydrogenase kinase 1)
- POLR1C (RNA polymerase I and III subunit C)
- PPIE (peptidylprolyl isomerase E)
- PPTC7 (protein phosphatase targeting COQ7)
- RHOD (ras homolog family member D)
- TRAPPC2 (trafficking protein particle complex subunit 2)
- TRIM10 (tripartite motif containing 10)
